# isomerase activity

Organism: Gallus gallus
Source: Gene Ontology annotations
Aspect: molecular function
Evidence codes: IDA direct assay; IEA electronic annotation

Catalysis of the geometric or structural changes within one molecule. Isomerase is the systematic name for any enzyme of EC class 5.

Genes annotated directly (1):
- RPE65 (RPE65, retinoid isomerohydrolase): enables, IDA PMID:28874556; IEA

Genes annotated directly: enables, IEA (38):
- A0A8V0X6B3
- A0A8V0XMH4
- A0A8V0ZS95
- CWC27 (CWC27 spliceosome associated protein homolog)
- ECH1 (enoyl-CoA hydratase 1)
- FKBP10 (FK506 binding protein 10)
- FKBP11 (FK506 binding protein 11)
- FKBP14 (FK506 binding protein 14)
- FKBP15 (FK506 binding protein 15)
- FKBP1A (FK506 binding protein 1A)
- FKBP1B (FK506 binding protein 1B)
- FKBP3 (FK506 binding protein 3)
- FKBP4 (FK506 binding protein 4)
- FKBP5 (FK506 binding protein 5)
- FKBP6 (FK506 binding protein 6)
- FKBP7 (FK506 binding protein 7)
- FKBP8 (FK506 binding protein 8)
- FKBP9 (FK506 binding protein 9)
- GALM (galactose mutarotase)
- GPI (glucose-6-phosphate isomerase)
- LOC776067 (E3 SUMO-protein ligase RanBP2-like)
- MUT (methylmalonyl-CoA mutase)
- NKTR (natural killer cell triggering receptor)
- PIN1 (peptidylprolyl cis/trans isomerase, NIMA-interacting 1)
- PIN4 (peptidylprolyl cis/trans isomerase, NIMA-interacting 4)
- PPIA (peptidylprolyl isomerase A)
- PPIC (peptidylprolyl isomerase C)
- PPID (peptidylprolyl isomerase D)
- PPIE (peptidylprolyl isomerase E)
- PPIF (peptidylprolyl isomerase F)
- PPIG (peptidylprolyl isomerase G)
- PPIH (peptidylprolyl isomerase H)
- PPIL1 (peptidylprolyl isomerase like 1)
- PPIL2 (peptidylprolyl isomerase like 2)
- PPIL4 (peptidylprolyl isomerase like 4)
- PPIL6 (peptidylprolyl isomerase like 6)
- PPWD1 (peptidylprolyl isomerase domain and WD repeat containing 1)
- TPI1 (triosephosphate isomerase 1)

Further genes annotated to more specific terms (296):
A0A8V0WZX0, A0A8V0X8G2, A0A8V0XTZ4, A0A8V0ZNS1, A0A8V0ZRA9, A0A8V1A712, A0A8V1A7M6, ACTC1, AIP, AIPL1, AMACR, APOA1BP, AQR, ASCC3, BLM, BPGM, BRIP1, CENPE, CFTR, CHD1L, CHTF18, CHTF8, DCT, DDTL, DDX1,
DDX10, DDX11, DDX17, DDX18, DDX19, DDX20, DDX21, DDX24, DDX25, DDX27, DDX28, DDX31, DDX3X, DDX4, DDX41, DDX42, DDX43, DDX46, DDX47, DDX49, DDX5, DDX51, DDX52, DDX54, DDX55,
DDX59, DDX6, DEGS1, DHX15, DHX29, DHX30, DHX32, DHX33, DHX34, DHX35, DHX36, DHX37, DHX38, DHX40, DHX57, DHX58, DHX8, DKC1, DNA2, DNAH1, DNAH10, DNAH12, DNAH17, DNAH3, DNAH5,
DNAH5L, DNAH7, DNAH8, DNAH9, DSE, DSEL, DYNC1H1, DYNC2H1, ECHS1, ECI1, ECI2, EHHADH, EIF4A2, EIF4A3, ENOX1, ERCC3, ERCC6L, ERP44, FAHD1, FAHD2A, FANCM, FBXO18, FIGN, FIGNL1, FIGNL2,
FMR1, FXR1, G3BP1, GALE, GLCE, GNE, GSTA3, GSTZ1, HELB, HELQ, HELZ, HELZ2, HFM1, HPGDS, HYI, IDI1, IFIH1, IGHMBP2, ISYNA1, ITGB3, KATNA1, KATNAL1, KATNAL2, KIF11, KIF12,
KIF13A, KIF13B, KIF14, KIF15, KIF16B, KIF18A, KIF18B, KIF19, KIF1A, KIF1B, KIF20A, KIF20AL, KIF20B, KIF21A, KIF21B, KIF23, KIF24, KIF25, KIF26A, KIF26B, KIF27, KIF28P, KIF2A, KIF2B, KIF2C,
KIF3A, KIF3B, KIF3C, KIF4B, KIF5B, KIF5C, KIF6, KIF7, KIF9, KIFC1, KIFC2, LMBR1, LOC101748706, LOC107050879, LOC121108097, LOC121108491, LOC121112994, LOC423693, MCEE, MCM2, MCM3, MCM4, MCM5, MCM6, MCM8,
MCM9, MIF, MOV10, MOV10L1, MPI, MRE11, MRI1, MYH10, MYH11, MYH15, MYH1B, MYH1C, MYH1F, MYH7, MYH7B, MYH9, MYL1, MYL6, MYO10, MYO19, MYO1A, MYO1B, MYO1C, MYO1E, MYO1F,
MYO1G, MYO1H, MYO3A, MYO3AL, MYO3B, MYO5A, MYO5B, MYO5C, MYO6, MYO7A, MYO9A, MYO9B, NAV2, P13538, P29616, P4HB, PDIA3, PDIA4, PDIA5, PDIA6, PDILT, PGAM1, PGM1, PGM2, PGM2L1,
PGM3, PGM5, PIF1, PMM1, PMM2, POLQ, PPIB, PPIL3, PSMC1, PSMC5, PSMC6, PTGDS, PTGES, PTGES2, PTGES3, PTPA, PUS1, PUS10, PUS3, PUS7, PUS7L, PUSL1, QSOX1, RAD50, RAD54L,
RAD54L2, RECQL, RECQL5, RFC3, RFC4, RFC5, RPEL1, RPIA, RPUSD1, RPUSD2, RPUSD3, RPUSD4, RTEL1, RUVBL1, SETX, SKIV2L, SKIV2L2, SMARCAL1, SNRNP200, SPAST, SPO11, SRR, STARD9, SUPV3L1, TBXAS1,
TDRD9, TMX3, TOP1, TOP1MT, TOP2A, TOP2B, TOP3A, TOP3B, TRUB2, TWNK, TXNDC5, UPF1, WRN, WRNIP1, XRCC5, XRCC6, YJEFN3, YTHDC2, ZGRF1, ZNFX1, ZRANB3

Identifier: GO:0016853
Parent terms: is a catalytic activity
Child terms with annotated genes: racemase and epimerase activity (12); cis-trans isomerase activity (41); intramolecular oxidoreductase activity (36); intramolecular transferase activity (25); intramolecular lyase activity (1); macromolecular conformation isomerase activity (220)
